Organism: Mus musculus
Source: Enrichr library MGI Mammalian Phenotype 2017
Set type: genes associated with a phenotype

Genes (69):
- Adra1b (adrenergic receptor, alpha 1b)
- Adrm1 (adhesion regulating molecule 1 26S proteasome ubiquitin receptor)
- Akt1 (Akt serine/threonine kinase 1)
- Ar (androgen receptor)
- B4galt1 (UDP-Gal:betaGlcNAc beta 1,4- galactosyltransferase, polypeptide 1)
- Bcl2l2 (BCL2-like 2)
- Bmp8b (bone morphogenetic protein 8b)
- Bub1 (BUB1, mitotic checkpoint serine/threonine kinase)
- Cdk2 (cyclin dependent kinase 2)
- Cdk4 (cyclin dependent kinase 4)
- Cep63 (centrosomal protein 63)
- Cga (glycoprotein hormones, alpha subunit)
- Cnot7 (CCR4-NOT transcription complex, subunit 7)
- Crem (cAMP responsive element modulator)
- Dazap1 (DAZ associated protein 1)
- Ddx4 (DEAD box helicase 4)
- Egr1 (early growth response 1)
- Ehd4 (EH-domain containing 4)
- Fanca (Fanconi anemia, complementation group A)
- Fshb (follicle stimulating hormone beta)
- Fshr (follicle stimulating hormone receptor)
- Fyn (Fyn proto-oncogene, Src family tyrosine kinase)
- Galnt3 (polypeptide N-acetylgalactosaminyltransferase 3)
- Gnrhr (gonadotropin releasing hormone receptor)
- Gtf2a1 (general transcription factor II A, 1)
- H2ax (H2A.X variant histone)
- Hmga1 (high mobility group AT-hook 1)
- Hoxa10 (homeobox A10)
- Hsf2 (heat shock factor 2)
- Hspa4 (heat shock protein family A (Hsp70) member 4)
- Katnal1 (katanin p60 subunit A-like 1)
- Kiss1r (KISS1 receptor)
- Lhcgr (luteinizing hormone/choriogonadotropin receptor)
- Limk2 (LIM domain kinase 2)
- Lmna (lamin A)
- M1ap (meiosis 1 associated protein)
- Map7 (microtubule-associated protein 7)
- Mcm8 (minichromosome maintenance 8 homologous recombination repair factor)
- Mdc1 (mediator of DNA damage checkpoint 1)
- Mov10l1 (Mov10 like RISC complex RNA helicase 1)
- Mybl1 (Myb proto-oncogene like 1)
- Nhlh2 (nescient helix loop helix 2)
- Nkd1 (naked cuticle 1)
- Nxf2 (nuclear RNA export factor 2)
- Oca2 (oculocutaneous albinism II)
- Ovol1 (ovo like zinc finger 1)
- Papolb (poly (A) polymerase beta (testis specific))
- Patz1 (POZ (BTB) and AT hook containing zinc finger 1)
- Pias2 (protein inhibitor of activated STAT 2)
- Pick1 (protein interacting with C kinase 1)
- Ppp1cc (protein phosphatase 1 catalytic subunit gamma)
- Prokr2 (prokineticin receptor 2)
- Pum1 (pumilio RNA-binding family member 1)
- Rad23b (RAD23 homolog B, nucleotide excision repair protein)
- Ranbp9 (RAN binding protein 9)
- Rbp1 (retinol binding protein 1, cellular)
- Rnf17 (ring finger protein 17)
- Ror2 (receptor tyrosine kinase-like orphan receptor 2)
- Sirt1 (sirtuin 1)
- Snai2 (snail family zinc finger 2)
- Spo11 (SPO11 initiator of meiotic double stranded breaks)
- Sycp1 (synaptonemal complex protein 1)
- Sycp2 (synaptonemal complex protein 2)
- Sycp3 (synaptonemal complex protein 3)
- Tbpl1 (TATA box binding protein-like 1)
- Tdrd12 (tudor domain containing 12)
- Tdrd5 (tudor domain containing 5)
- Ubb (ubiquitin B)
- Wwox (WW domain-containing oxidoreductase)

Set: MP:0001153 small seminiferous tubules
